Transcription factor: CAMTA2 (calmodulin binding transcription activator 2)
Species: Homo sapiens
Database: ChEA3 tissue library, breast
Content: genes co-expressed with the factor in samples of this tissue

Co-expressed genes (300):
NISCH, PIP5K1C, PTPN23, TMEM259, FHIP2B, CIC, ATN1, LTBP3, MINK1, NEURL4, PPP1R12C, ZNF865, STAT6, PRR12, LZTR1, NCOR2, HDAC7, SORBS3, SPPL2B, SYMPK, SIX5, PKD1, GRAMD1A, LZTS2, NFIC,
TNK2, KMT2B, MIB2, PKD1P6, POLRMT, TSC2, TECPR1, EML3, WDR81, LMF2, TUBGCP6, DMPK, LENG8, MAPK8IP3, TNFRSF14, APBB3, SNRNP70, CAPN10, ZDHHC1, CABIN1, SGSM2, ABHD17A, TNS2, BICRA, RP11-1212A22.1,
RNPEPL1, PLEKHM2, ABTB1, RERE, MAP3K6, TBC1D17, SCAP, SHC2, CLASRP, CLCN7, WDTC1, SNAPC4, BTBD2, MAU2, NCKAP5L, MYO15B, ARHGEF17, ZMIZ2, MAN2C1, ADAMTS10, ZC3H3, RP11-274B21.3, ARHGEF1, TNRC18, TYK2,
SBNO2, SCAF1, LRCH4, MED25, KAT2A, INPP5E, FZR1, IDUA, HDAC10, ZBTB48, TBKBP1, TPCN1, GGA1, MGRN1, MED16, ABCA7, USP20, FKBP8, MZF1, PIDD1, ARSA, SCAMP4, DCHS1, RFNG, LTBP4,
D2HGDH, WASH7P, DOCK6, ATP13A1, PTOV1, TLE2, RHOT2, TCIRG1, SCRN2, TESK1, WDR6, NUCB1, TAF1C, AHDC1, TLE5, WASH2P, RTEL1-TNFRSF6B, FAM193B, LAMB2, PLD2, TP53I13, PCED1A, CAPN15, MAP1S, FAAP100,
ENG, FLYWCH1, INTS1, SLC27A1, CHKB, AP1G2, SELENON, ACADVL, PIGQ, HSPG2, HECTD3, SF3A2, PHF1, STAB1, SAMD4B, DGKQ, CTIF, SLC39A13, FES, ACBD4, PLEKHH3, NFATC4, ZNF358, RAB11B, KRABD3,
PLD3, PNPLA2, FASTK, TMEM175, RP11-514P8.6, MTMR9LP, TRABD, AC138969.4, MICAL1, ARAP1, MAP3K11, ARAP3, WDR24, RP11-949J7.8, TAB1, ATP13A2, MED12, ACAP3, PHRF1, ZNF862, WASHC1, AKAP17A, PPARD, TSPOAP1, CTBP1,
MAP2K7, ENGASE, SGSH, PLXNB1, ADCY4, LIMS2, SLC38A10, ZYX, STK25, PLA2G6, MIER2, RNF31, ZBTB47, CEP170B, AC255361.1, RP11-958N24.1, MBD6, PNPLA7, NOTCH4, RP11-384K6.6, CBX7, ANAPC2, TRMT2A, TEPSIN, CNKSR1,
TMEM8B, PARP3, INTS11, CALCOCO1, SRRM2, BET1L, MYO1C, FBRSL1, PALD1, TAFAZZIN, PNKP, HDAC5, GABBR1, MAST2, RUSC2, HGS, CICP14, ARFGAP1, RUSF1, NPIPB5, RALGDS, TMEM198B, MYL5, DENND4B, PCBP4,
HDAC6, SLC22A17, SH2D3C, NPIPA1, APBB1, DPP7, PICK1, WASH3P, ZNF205, ECHDC2, AGAP3, EXOC3L1, PPP6R2, ZNF692, ARHGEF10L, LMF1, RING1, TUBG2, TMEM86B, LAMA5, SKI, SUN2, ARHGEF40, CHKB-CPT1B, CYB5R3,
PML, CROCC, ZNF775, TJAP1, TTLL3, ANO8, NOXA1, C1orf159, ARID5A, TGFB1I1, ARHGEF25, FBXW5, CRIPAK, XAB2, GLIS2, SEMA6C, ZSCAN18, PKD1P1, ARHGAP33, NRBP2, ARVCF, MXRA8, UBALD1, GDPD5, CENPT,
CUL9, HEXD, STRN4, OBSL1, BBS1, PLEKHA4, VPS39, SUPT5H, MMP25, VILL, SIDT2, PARP10, ZBTB7B, FLT4, ZNF316, PELP1, ZNF213, COL18A1, GLI4, SGSM3, SHARPIN, MEF2D, MEGF6, NPIPB3, CPLX1
